# Ewing Sarcoma

Organism: Homo sapiens
Source: miEAA, HMDD precursor

microRNAs (16):
hsa-let-7a-1, hsa-let-7a-2, hsa-let-7a-3, hsa-let-7a-5p, hsa-mir-106b, hsa-mir-145, hsa-mir-150, hsa-mir-21, hsa-mir-22, hsa-mir-31, hsa-mir-34a, hsa-mir-371a, hsa-mir-490, hsa-mir-557, hsa-mir-598, hsa-mir-708
